Organism: Homo sapiens
Source: Rat Genome Database disease ontology annotations
Evidence codes: IAGP association of genotype and phenotype

Genes annotated directly (4):
- AKT1 (AKT serine/threonine kinase 1): IAGP from ClinVar PMID:26137586
- DICER1 (dicer 1, ribonuclease III): IAGP from ClinVar PMID:22187960
- GNAS (GNAS complex locus): IAGP from ClinVar PMID:10980525
- TERT (telomerase reverse transcriptase): IAGP from ClinVar PMID:23348503

Disease: juvenile type testicular granulosa cell tumor
Identifier: DOID:6032
Synonyms: juvenile granulosa cell tumor; juvenile granulosa cell tumour; juvenile type granulosa cell neoplasm; Juvenile type granulosa cell tumor; Juvenile type Granulosa cell tumour; juvenile type testicular granulosa cell tumour
Parent terms: is a testicular sex cord-stromal neoplasm; is a testicular granulosa cell tumor
